GO term: regulation of defense response to bacterium
Species: Homo sapiens
Database: Gene Ontology annotations
Description: Any process that modulates the frequency, rate or extent of defense response to bacterium.
Identifier: GO:1900424
Synonyms: regulation of defence response to bacteria; regulation of defence response to bacterium; regulation of defense response to bacteria
Parent terms: is a regulation of response to biotic stimulus; is a regulation of defense response; is a regulation of response to external stimulus
Regulates: regulates defense response to bacterium
Child terms with annotated genes: negative regulation of defense response to bacterium (6); positive regulation of defense response to bacterium (11)
Aspect: biological process
Evidence codes: IDA direct assay; IEA electronic annotation

Genes annotated directly (2):
- FOXP1 (forkhead box P1): involved in, IDA PMID:18799727
- SYT11 (synaptotagmin 11): involved in, IEA

Further genes annotated to more specific terms (16):
- ARG2 (arginase 2)
- CYBA (cytochrome b-245 alpha chain)
- DUOX1 (dual oxidase 1)
- EMILIN1 (elastin microfibril interfacer 1)
- EMILIN2 (elastin microfibril interfacer 2)
- GRN (granulin precursor)
- HAVCR2 (hepatitis A virus cellular receptor 2)
- KLK3 (kallikrein related peptidase 3)
- MAPKBP1 (mitogen-activated protein kinase binding protein 1)
- MIR181B1 (microRNA 181b-1)
- MMRN2 (multimerin 2)
- NLRP10 (NLR family pyrin domain containing 10)
- PGC (progastricsin)
- PIM1 (Pim-1 proto-oncogene, serine/threonine kinase)
- SIGLEC16 (sialic acid binding Ig like lectin 16 (gene/pseudogene))
- SPINK5 (serine peptidase inhibitor Kazal type 5)
